Organism: Canis lupus familiaris
Source: Gene Ontology annotations
Aspect: cellular component
Evidence codes: IEA electronic annotation

Genes annotated directly (2):
- VPS16 (VPS16 core subunit of CORVET and HOPS complexes): part of, IEA
- VPS11 (VPS11 core subunit of CORVET and HOPS complexes): part of, IEA

Further genes annotated to more specific terms (62):
- A0A8I3MYL0
- A0A8I3NN07
- AKTIP (AKT interacting protein)
- COG1 (component of oligomeric golgi complex 1)
- COG2 (component of oligomeric golgi complex 2)
- COG3 (component of oligomeric golgi complex 3)
- COG4 (component of oligomeric golgi complex 4)
- COG5 (component of oligomeric golgi complex 5)
- COG6 (component of oligomeric golgi complex 6)
- COG7 (component of oligomeric golgi complex 7)
- COG8 (component of oligomeric golgi complex 8)
- EIPR1 (EARP complex and GARP complex interacting protein 1)
- EXOC1 (exocyst complex component 1)
- EXOC2 (exocyst complex component 2)
- EXOC3 (exocyst complex component 3)
- EXOC3L1 (exocyst complex component 3 like 1)
- EXOC3L2 (exocyst complex component 3 like 2)
- EXOC3L4 (exocyst complex component 3 like 4)
- EXOC4 (exocyst complex component 4)
- EXOC5 (exocyst complex component 5)
- EXOC6 (exocyst complex component 6)
- EXOC6B (exocyst complex component 6B)
- EXOC7 (exocyst complex component 7)
- EXOC8 (exocyst complex component 8)
- HOOK1
- HOOK2
- HOOK3
- MYRIP (myosin VIIA and Rab interacting protein)
- NBAS
- RAB10 (RAB10, member RAS oncogene family)
- RINT1 (RAD50 interactor 1)
- SH3BP1 (SH3 domain binding protein 1)
- STX17 (syntaxin 17)
- STXBP6 (syntaxin binding protein 6)
- TGFBRAP1 (transforming growth factor beta receptor associated protein 1)
- TMEM115 (transmembrane protein 115)
- TNFAIP2 (TNF alpha induced protein 2)
- TRAPPC1 (trafficking protein particle complex subunit 1)
- TRAPPC10 (trafficking protein particle complex subunit 10)
- TRAPPC11 (trafficking protein particle complex subunit 11)
- TRAPPC12 (trafficking protein particle complex subunit 12)
- TRAPPC13 (trafficking protein particle complex subunit 13)
- TRAPPC14 (trafficking protein particle complex subunit 14)
- TRAPPC2L (trafficking protein particle complex subunit 2L)
- TRAPPC3 (trafficking protein particle complex subunit 3)
- TRAPPC3L (trafficking protein particle complex subunit 3L)
- TRAPPC4 (trafficking protein particle complex subunit 4)
- TRAPPC5 (trafficking protein particle complex subunit 5)
- TRAPPC6A (trafficking protein particle complex subunit 6A)
- TRAPPC6B (trafficking protein particle complex subunit 6B)
- TRAPPC8 (trafficking protein particle complex subunit 8)
- TRAPPC9 (trafficking protein particle complex subunit 9)
- VPS18 (VPS18 core subunit of CORVET and HOPS complexes)
- VPS33A (VPS33A core subunit of CORVET and HOPS complexes)
- VPS33B (VPS33B late endosome and lysosome associated)
- VPS41 (VPS41 subunit of HOPS complex)
- VPS51 (VPS51 subunit of GARP complex)
- VPS52 (VPS52 subunit of GARP complex)
- VPS53 (VPS53 subunit of GARP complex)
- VPS54 (VPS54 subunit of GARP complex)
- VPS8 (VPS8 subunit of CORVET complex)
- ZW10 (zw10 kinetochore protein)

GO term: vesicle tethering complex
Any protein complex that plays a role in vesicle tethering.
Identifier: GO:0099023
Parent terms: is a protein-containing complex
Child terms with annotated genes: exocyst (17); GARP complex (6); COG complex (9); TRAPP complex (16); HOPS complex (11); CORVET complex (6); Dsl1/NZR complex (3)
